NAC004 binding targets
Arabidopsis thaliana, Plant Cistrome DAP-seq (O'Malley et al. 2016)

Family: NAC
Product: NAC domain containing protein 4
GEO sample: GSM1925535
Assay: DAP-seq on native, methylated leaf genomic DNA
Peaks: 6730
Target rule: peak summit from 1,000 bp upstream to 200 bp downstream of the gene start

Genes with a peak near their start (1688):
PHOT1, AT1G72790, CM2, NUDT24, UCP2, AT2G17190, AT3G18700, LCR15, AT1G77932, AT4G00234, BAT1, AT3G25573, AT5G15805, AT5G38396, AT5G56975, NUB, AT5G37920, AT2G30942, AT3G57800, BPG2, AT1G06450, MP, AT2G30930, SAR3, AT1G66855,
AT2G45020, G3Pp2, AT2G24510, AT1G27610, AT1G48820, ABCE3, AT2G38660, AT1G58122, MIR846, AT5G26300, AT1G14688, AT1G55615, CSLG1, AT2G17442, AT3G44765, AT5G22660, CYP71B34, GER1, GH9A3, hemf2, AT5G55460, AT1G64680, NAR1, AT1G53460, MAP65-2,
AT3G47010, PSRP5, LGT8, AT1G52315, ESP, AT3G44620, AT5G19170, AT5G23510, AT2G37070, AT3G57960, AT5G03750, AT1G07450, AT4G13965, AT1G62820, HMGB2, AT3G12850, AT2G43500, AT2G40240, AT2G20010, PrfB3, AT4G09040, STP6, AT5G24600, AT2G13422, AT4G20095,
SCRL23, AT4G23510, AT5G25102, AT3G58430, AT1G35660, ZIP9, AT3G63220, AT5G11400, AT1G53450, AT1G37007, AT1G21580, AT5G18037, RLP21, AT4G19360, AT3G02490, PEX11E, AT2G32500, AT4G36660, AT5G03140, AT5G39200, AT4G03590, GT13, AT1G21528, AT1G53820, AT2G17500,
AT3G22980, SSL4, CBL7, ABCG10, AT3G58320, AT2G46140, ABC4, AT3G56230, AT1G68200, AT1G21340, NFS1, LAC17, AT1G35220, EIL2, HB1, AT1G56100, AT5G65440, OPT5, JAC1, HVT1, GMI1, AT4G29620, AT4G11680, AT4G24300, AT2G21200,
AT1G29200, AT4G22440, UPL4, AT4G25580, AT5G10340, LAC12, AT1G67520, AT4G15240, AT3G16200, ABCG14, AT3G49400, ATS1, AT1G80520, AT3G43970, AT1G16350, AT4G12590, ABCA5, sks14, AT2G34530, MYB59, AT2G29790, RPA70C, AT5G37200, AT5G13360, HIR1,
AT3G57900, AT3G45480, MPK20, CXE5, AIP3, NAC069, AT1G31940, AT1G36240, SWI3A, SVL3, AT4G10420, AT5G54365, AT2G16360, CIP4, AT5G26180, AT5G08560, RBL, VCS, AT4G28450, AT4G36840, AT2G02870, MIR156f, SR, AT1G74875, SKS1,
AT5G33370, AT1G80831, MVD1, AT1G26930, AT1G15860, AT4G21020, AT2G36550, AT5G56890, AT5G11730, AT2G03200, AT4G23360, AT4G15050, AT3G27865, GRP3S, AT3G44400, AT5G07770, AT1G63100, AT1G02740, AT2G21640, AT3G18880, SP1L1, AT2G18600, AT5G23170, AT5G62060, UBC30,
AT5G35375, AT1G66780, AT4G04925, AT5G49800, AT1G53550, AT2G38830, ALMT6, PAD2, AT2G24545, ARF22, AT3G10930, AT3G58030, AT3G17626, AT3G28020, PUR7, AT4G12600, AT4G30310, TOC75-I, AT3G30705, AT5G25470, AT2G27740, AT5G02760, AT1G27620, AT5G50070, AT3G10526,
AT1G14060, AT5G26114, AT3G16330, AT3G25572, LUL4, AT4G21300, AT1G51620, AT3G52460, AT1G55040, AT1G08005, PHOT2, ZAT7, UBP13, PRA1.B6, AT4G19460, PLA2-GAMMA, PP2-B12, AT3G47540, AT1G41820, AT5G42410, G18F, AT3G21755, AT4G38500, AT3G62860, AT4G32510,
EXPA11, AT5G41840, AT5G22270, ABCI16, AT3G15460, AT1G54550, IDD12, AT3G15380, AT4G36430, AT5G15000, AT5G10120, GLYI8, NBR1, AT2G40710, AT1G53200, AT2G38240, AT2G20142, AT1G48610, AT5G51390, AT4G07950, BCCP2, AT2G44195, AT3G20240, AT3G58890, AAP6,
AT3G60560, AT3G52110, AT1G17620, AT5G51420, AT2G15420, AT3G05600, AT1G23040, ASHR2, AT5G67290, AT3G06035, AT2G16300, AT1G22510, AT5G25100, COL1, AT5G53030, AT3G57970, EMB3111, LCR8, AT4G08875, AT3G24710, AT1G80320, AT1G68230, NAGK, AT1G02750, MEF18,
AT5G54450, MEE13, EID1, AT5G41060, SOX, AT1G09410, AT1G34020, RL2, RAE1, AT1G63010, AT4G28430, AT5G57345, NMT1, AT1G07500, RGF5, AT1G07460, PDK1, AT1G09370, AT5G35631, AT1G25682, AT2G06025, AT1G72890, AT2G42460, AT4G21010, AT3G12502,
MEE8, AT4G09012, AT2G05420, AT5G44720, AT3G26782, AT1G76050, XTH17, AT1G28610, AT1G78940, ECT6, AT5G10040, AT1G15385, EDA16, MAMI, AT5G56400, TRZ1, AT1G03440, AT1G06148, AT5G17560, AT1G65170, AGO6, NAK, AT1G14310, AT5G59050, AT4G11690,
CYP71A21, AT3G43623, PLDALPHA2, AT1G74140, AT3G51290, AOC4, AT1G21630, AT2G27730, AT3G44760, NRT1:2, AT3G61678, AT5G11830, TET5, AT3G15111, UMAMIT3, AT5G64460, AT1G22700, AT2G21550, AT5G44390, MEE4, AT4G33900, AT4G12240, ANX2, PRMT10, AT3G58150,
AT5G05420, AT1G77122, SPL5, DD46, AT4G31615, AT1G29220, AT5G17130, BASL, AT2G04090, EIN4, HCF173, AT1G28930, SEC1B, AT4G32050, AT3G13882, AT1G66910, BIGYIN, ARFA1E, AT4G34215, AT3G12510, AT4G13680, AT5G41774, AT1G23830, DAZ2, AT1G53930,
MDAR1, ATARCA, AT5G18850, AT1G43810, AT5G37420, AT5G48420, AT3G50160, SRPK4, AT1G74545, AT5G55650, HKT1, AT2G24380, AT1G23530, LGT5, AT4G29640, ABCA3, AT3G53470, AT2G40802, SQD1, ACYB-2, AT5G59055, AT4G12280, AT3G45965, AT2G20440, AT1G05370,
UNE17, XTH18, AT5G06970, MIR156d, AT3G23350, AT1G33600, CYSB, AT1G29740, GAPA, AT1G02770, JAZ11, AT1G66180, AT3G08670, AT2G23830, AT4G05370, MC3, AT3G22080, AT4G02850, AT5G55980, GH9A1, AT4G11990, SAD2, AT1G49015, AT5G12280, AT3G11770,
AT5G49780, AT2G30680, AT2G25510, ATPMEPCRC, AT1G33840, AT5G14980, AT5G46530, AT3G58380, AT3G62280, AT4G38640, AT5G10880, AT5G18040, AT1G26410, PNP-A, AT1G55460, AT3G58410, SNRK2-8, AT1G26450, AT3G52345, AT3G61390, MIR842, AT1G19390, FUT11, AT2G24280, AT4G25740,
CYP705A22, AT2G05350, AT5G23390, AT1G20750, AT3G18640, AT4G18501, UPL6, AT3G02100, BGLU25, AT1G11240, AT5G10050, AT1G68240, LrgB, RA-5, AT1G10586, TPPH, AT3G20680, AT1G19310, SRO3, ABCB21, DOF4.4, TOC159, AT1G15850, TBL23, FLA9,
AT2G03130, AT2G01023, AT5G11990, AT2G28810, AT1G60460, AT1G52140, AT1G05930, AT5G52940, MAK10, AT1G79620, XIP1, AT4G10410, cPT9, AT5G47380, AT5G38250, PPa5, AT4G12940, AT1G13310, AT1G29210, RIC2, AT4G28460, AT4G32680, AT4G30040, AT3G09020, AT1G67020,
AT3G43910, GOX2, AT1G27050, BAM5, AT1G62170, ENDO3, AT3G08530, CYP86C1, AT5G01140, AT3G45851, AT5G40300, FPS2, PRA8, AT5G17760, AT1G65150, HCAR, AT4G08160, AT3G59052, AT5G24240, SRC2, UGT73D1, WIH3, AT5G56770, AT2G19582, AT5G11850,
AT1G13520, PUB54, ABCB11, AT4G03450, AT5G38680, AT3G44380, AT4G14226, NOV, CPK14, AT1G16680, AT1G71490, AT5G36190, AT1G29290, AT1G33290, AT5G26250, LUL2, ARI4, AT1G55450, AT4G28100, AT2G19630, AT1G53220, AT2G42450, AT1G78780, TET13, AT3G17620,
AT3G05940, AT5G01790, AT4G18450, AT3G19790, RNR1, RPL3B, AT4G22380, FD4, KCS19, AT3G49800, AT2G42180, AT2G42190, CPK29, AT5G66670, SLD5, AT5G44345, AT3G14595, AT2G47310, AT2G02900, AT2G26440, AT3G28510, MS2, RABA1d, WRKY46, MES4,
EBS3, AT5G37050, PME1, AT1G53660, AT4G23580, GSL12, AT5G05880, AT5G20181, AT3G52330, CYP79F2, AT3G26730, AT5G66310, AT4G29850, AT4G14370, AT2G20970, AT4G14380, AT1G29418, BAM4, AT3G61389, AT1G66820, AT3G28570, WRKY40, AT1G20760, AGC2-1, AT2G16450,
AT1G72240, SRP2, AT3G48220, AT3G45220, AT1G76600, IBR3, AT1G49150, AT1G64820, AT1G14270, AT2G35170, CYP96A11, AT1G76200, AT1G74820, AT5G48710, TRXF2, ABCC15, CRD1, SAL2, AT4G09647, PCR1, AT2G04050, AT4G30030, MEE9, AT1G69790, LCR4,
AT3G44510, ZCF37, AT3G15940, AT2G39320, AT5G67550, AT3G46800, TLP5, CYP96A14P, AT1G33050, AT1G65570, AT5G63220, GR1, AT1G52565, AT5G20170, AT5G57670, XIJ, AT2G30945, AT5G13610, AT1G03960, AT3G58880, AT4G14730, AT4G16745, CID13, KNAT4, AT2G18190,
WIH2, AT4G13220, ERD14, FBS3, IMPA-7, AT4G14480, AT2G11005, AT3G29300, AT2G29360, AT2G24390, emb1417, AT5G25320, AT4G20860, AT2G32600, AT4G30050, AT2G24680, AT3G60420, AT1G70640, AT2G38900, STP11, LGO, PHE1, NTL, AT1G19040, AT1G65000,
AT1G49980, AT5G13200, MT2B, AT4G22370, AT1G21520, AT1G07190, AT3G60320, SIP1, AT1G56620, AT4G02030, AT2G03420, AT5G59530, AT1G23450, AT3G45310, AT2G43960, AT5G38340, AT5G50995, AT5G02070, AT2G18340, AT4G30910, UNE2, AT5G38030, AT5G59540, AT1G16950, AT1G20800,
AT1G30016, AT1G72340, AT5G25790, AT5G57820, AT1G12850, PEX11D, EMB2752, LBD21, AT2G47010, AT4G26480, AT4G12710, AT5G08250, AT3G21120, CP29, AT1G10330, AT2G41473, MIR847, AMT2, DYT1, ARR7, AT3G09510, TBL43, EXPA14, AT1G04380, ATL63,
HDA18, NUDT6, ARI12, AT5G35695, AT5G51340, AT5G18360, PAO3, PUT5, AGL87, AT5G34581, AT4G10596, SCPL43, RUXF, AT3G05340, AT1G64107, REV3, AT3G20850, AT2G37320, AT2G45920, AT1G13195, AT4G27050, AT3G09330, APPR6, AT3G17265, NUP1,
AT2G35420, SCAR4, AT5G02210, ERF8, SAG101, AT1G66210, AT4G08640, AT1G12451, AT1G75300, AT4G38650, AT2G33796, EMB2271, RAS1, CAT2, AT2G22360, AT2G01010, EP1, AT4G30790, AT3G56740, AT4G39753, AT1G23520, AT5G14290, E13L3, MYB36, AT1G05310,
AT3G18670, NPY3, AT5G55380, AT1G70350, AT4G17200, AT1G51040, AT3G62850, AT2G28720, AT2G34290, AT3G03870, AT3G46086, PRPL11, AT1G27480, AT1G06440, GPX3, IMD3, CPUORF7, SSE1, AT2G33200, AT2G17670, AT1G11850, SK21, AT1G60420, EC1.2, RABB1a,
RSL2, AT1G79390, AT3G54000, AT5G04970, AT2G28960, MIR391, AT1G31520, PAI3, RAD23C, AT5G53590, AT5G16420, CHX2, MIR158a, PRD3, APX3, AT1G62935, AT3G06880, AT3G02590, AT2G02890, AT3G61300, ABCB3, RTM2, AT4G03370, AT1G50890, LCBK1,
ATGP4, AT4G12990, APD4, AGL105, AT4G23460, SKIP3, AT4G03620, AT5G11325, AT1G53815, AT3G09405, GOX1, AT5G56960, AT5G02140, AT3G18680, AT5G56880, AT2G39410, AT5G51180, TCP10, CERK1, GTE3, VAMP728, TPX2, AT5G44770, AT3G58340, AT1G67856,
XTR6, AT1G32570, UREF, HBT, AT3G57360, RKD2, CSP41A, AT3G17845, FAD5, AT3G53600, CLE13, AT1G78720, UBC25, AT1G16025, AT3G01319, EMB2820, AT5G41401, TDX, AT5G10110, AT5G48060, CDPK6, AT1G13920, AT2G42365, ABCG38, AT1G12790,
AT3G57570, AT5G50120, AT5G17830, PERK11, TT16, IMPA-5, AT5G60070, AT3G28980, AT4G09760, AT3G46890, AT3G04150, CYP705A9, AT5G52330, AT5G02460, AT2G19290, NQR, AT4G37710, AT5G02180, AT3G59170, VSR1, AT5G67640, AT2G44580, AT1G04650, SLAH1, AT5G47510,
BAS, GTG1, AT3G56870, AT4G01023, AT2G31018, AT1G78895, SRF4, AT1G65342, AT2G23400, AT5G41780, GILP, AT4G21903, MC5, MLO14, AT5G49680, AT2G15740, AT5G04267, AT3G28610, AT5G15520, BCAT3, AT3G06220, NAC077, AT3G54780, AT5G57060, AT5G48690,
AT4G02425, AT2G28970, AT1G18060, AT4G39345, SPL2, AT5G14150, AT1G34050, AT1G01390, AT4G14390, AT5G35690, EML1, AT4G27980, RR17, AT5G46600, AT3G25570, sks15, AT1G37020, AT4G26460, AT1G21470, AT5G50230, SBH2, AT4G35660, GATL10, ABCC10, AT5G10336,
PIRL2, MNS2, AT4G19140, AT1G79030, AT3G28580, TCP12, AT2G42485, AT3G45320, AT1G74870, ARO1, AT2G20921, AT1G72620, AT5G26100, AT1G63105, AT2G01755, AT1G26730, AT1G55205, NDR1, AT3G10250, AT4G22265, AT2G16580, AT3G06890, LIP2, AT1G77890, AT5G40405,
AT5G40690, CS26, AT2G35430, emb2742, ADF2, AT5G25340, CYP98A9, AT1G14430, AT2G33920, AT1G03150, AT1G34220, AT3G51200, ftsh10, AT5G41740, AT3G13230, AT3G10590, AT3G57350, AT1G18980, AT5G19840, AT4G24610, AT1G60820, AL3, AGO2, EMB1030, FUT5,
AT3G45540, EC1.3, ACA6, AT1G12460, AT1G20770, QUA1, BGLU1, AT4G01810, AT3G57910, AT2G33220, AT3G24216, AT1G17160, AT2G37580, AT2G35945, AT1G06580, ARC6, AT5G61190, AT3G20155, AGL103, AT3G47180, HAC2, AT2G40200, AT5G65274, AT1G05060, AT4G35940,
AT2G27610, AT4G26770, AT3G54550, AT1G06645, AT4G32960, AT5G56820, AT1G49680, PAP18, AT3G48390, AT1G57720, AT1G78840, PGM3, AT3G10750, GSL04, AT5G22870, TIM, DEG6, CYP718, CYP86C2, AT1G35550, SAMBA, GATA10, AT3G62310, AT1G62680, AT3G59930,
EDS5, AT5G62970, AT5G42092, AT5G60520, AT5G15810, AT4G32640, AT3G54680, AT1G52420, AT1G12855, AT4G29420, AT1G61150, AT3G50290, CRF8, XIE, AT3G58400, AT5G66050, AT5G43401, BCAT-1, AT3G29340, SYTD, AT4G16920, PMS1, CIPK22, CPK9, AT5G51840,
AT4G24760, AT3G58270, AT1G33270, ACHT1, AT1G66810, RTFL11, NRPB10, ABCB13, AO1, AT3G51410, AT5G64030, AT4G16060, AT5G43520, NADP-ME1, AT1G15270, AT4G08730, ABO6, AT2G01554, AT5G09560, AT3G15420, CRK5, AT5G53588, MAN6, AT5G52780, AT5G07790,
PPC3, AT1G70360, AT1G61660, CRK7, AT1G10350, AT1G31310, AT5G03180, PDAT, AT1G72460, TES, AT1G79570, AT5G23460, NAC036, AT4G05260, CPK1, PTR4, AT3G60070, AT3G53980, AT3G51265, AT1G56690, AT3G05725, AT1G08040, AT5G56690, TEJ, LIP1,
AT4G13620, NTMC2T6.2, ROS3, SOS2, CPL2, AT3G20280, FBH4, AT3G04660, MYB10, AT3G03510, AT3G14970, AT5G57760, ABCF2, RAD51, AT2G25500, AGP11, GSTF12, AT2G32730, TRM30, LHT1, AT5G55270, AT3G53040, AT5G52270, AGD2, ANNAT7,
AT1G05330, ACHT3, ATCS, AT2G05720, AT5G54410, AT5G44990, AT1G05990, AT5G46490, GLR3.5, AT3G44700, RBL6, MIR413, AT3G51760, AT5G44940, AT5G53700, SHM6, CPK5, CSLB01, AT1G51890, CPK2, AT4G36988, AT4G21192, AT5G15802, YUC8, AT3G49440,
AT3G60080, AT4G23590, TUB4, AT1G61610, AT3G23420, SDH1-2, AT1G70500, NCED9, AT5G13500, AT3G04200, CIPK20, MSL9, AT1G08910, AT2G29040, AT2G18196, RGLG1, AT1G23510, AT2G20720, GLB3, UNE14, AT1G75260, AT5G09940, AT1G33420, AT2G17740, AT3G63230,
AT4G31620, CIP7, GRF8, AT3G15430, EMB506, GulLO6, AT5G28190, IQD25, AT5G61050, AT1G01080, NUDT7, AT5G02385, AT2G30180, AT1G63110, AT1G52100, AT5G14990, AT2G20320, AT1G56400, AT3G16510, AT1G59950, AT2G41360, MLP168, AT3G02650, AT3G58020, AT1G76830,
AT1G61860, DYW1, AT4G31330, GAMMA CAL2, AT5G37520, AT4G24231, AT3G28193, AATP1, PHT1;2, AT4G14385, BPM4, PFK7, AT2G34610, AT5G15110, AT5G24250, WRKY50, AT4G04404, AT1G22290, LEA, RKD4, AT5G05230, AT1G58120, AT1G52470, MEE29, AT1G32910,
AT1G76892, DRP4A, AT1G21480, MEI1, AT1G34030, AT4G29030, UNE1, VPS37-1, ABCB26, AT2G42980, AT1G01150, KDTA, AT3G15040, HR3, AT3G05835, PERK5, AT5G41050, AT4G19370, AT4G17210, AT5G08565, AT1G04810, KOB1, AT1G69572, PAP1, AT4G00165,
AT5G26190, RLP55, AT3G05602, MEE49, ISI1, AT1G30170, SEC15A, AT5G43960, AT1G29700, AT4G25290, AT5G15853, AT5G10900, AT3G45740, AT2G18690, MIR416, GH9C1, AT3G55665, HSF4, AT2G23834, AT3G25545, AT1G07120, FH19, AT3G18180, AT5G45790, HAC12,
AT5G04700, AT2G06906, AT2G39782, ABCI19, AT5G40080, AT2G38640, AT5G06980, AT5G03460, AT2G11778, AT4G22720, CAX6, MPK18, AT5G45210, AT2G29800, HINT 2, NAC046, AT3G01705, AT5G16610, AT4G19820, GUN5, AT5G12900, GIF2, AT5G38905, AT5G37210, AT1G11905,
CYSA, ABCA7, SWI1, AT1G59690, NRAMP1, CFM3A, FBP7, UCH1, AT5G38610, ARAD2, CKS, AT3G61680, AT4G14260, PFK3, AT1G09010, CRK6, AT4G29680, AT2G42470, MUM2, RanBPM, AT4G32080, KRP6, AT3G21130, AT1G36230, AT1G48400,
CPL5, AT4G14270, AT2G37310, AT1G43145, AT2G01780, HO4, AT1G51402, AT2G38544, AT5G52750, ARPC3, AT1G03660, AT4G06490, NAC023, AT5G52420, AT2G04900, AT5G26146, GSL05, NRPB6A, AT1G70430, AT4G10550, SPL3, AT5G14460, AT4G01230, AT1G43010, AT5G35660,
YSL1, AT1G60720, AT4G00040, AT4G20200, AT2G19210, AT4G17780, ARD3, CYP89A6, AT3G22720, BZIP34, GLP9, AT1G04800, WRKY23, AT5G54300, AT2G20360, AT5G16300, AT2G21760, AT5G12100, GATB, AT5G54148, AT3G10320, EB1B, AT1G64600, AT1G02760, AT3G61080,
CXE16, CNGC15, AT3G22030, AT4G25370, AT5G27967, AT1G06630, AT1G49140, AT4G15165, HSFB4, AT5G57310, EMB3006, TPK4, AT3G29310, IQD31, AT2G40860, EXPA10, mtLPD2, AT3G46870, AT3G43180, SPP2, AT1G57860, SYP112, AT2G17695, CER7, AT2G13950,
AT1G03140, AT2G25605, AT3G09160, GNA1, MIR396a, PIS1, AT1G03820, MUS81, AT4G37685, AT4G14720, AT2G29320, AT5G06280, PDF1A, AT3G22210, AT1G05925, AT1G10340, FAB1B, AT2G28510, MEF8, HCD1, AT3G45020, KT1, AT3G46750, AT2G33930, AT1G49100,
IAA10, PANC, AT2G42480, AT3G45730, AT2G37840, PYL7, AT2G34355, AT2G41620, HA8, AT5G54930, AT2G18670, AT3G47040, AT1G69523, AT4G18840, AT2G38550, AT5G10946, PBA1, AT1G04910, AT5G41860, AT3G02280, AT2G33855, AT3G62285, CYP98A3, ATKRS-1, SEOR1,
PHYE, WRKY58, AT2G44390, AT4G19800, AT4G39700, AT5G38390, AT4G35655, MYR2, AT3G46170, AT2G44400, AT1G43860, AT5G44950, AT5G03110, AT5G60400, AT5G02220, EMB1687, TOC75-III, AT5G26150, AT5G14610, AT5G49110, pBRP2, AT5G43390, AT1G53710, PLDALPHA3, AT1G28680,
AT1G73180, TCH4, OBP2, AT1G23270, AT4G16790, AT4G15970, PIMT2, AT5G42200, AT2G18193, XI-I, AT4G30330, AT4G24310, AT2G18180, DREB19, AT3G60075, PHYD, PHS1, AT1G33820, ACOS5, AT5G49990, AT1G51160, AT3G10986, AT3G62320, VSR7, AT2G38790,
BOR5, AT1G53935, AT4G34760, CCR1, MIR858a, AT3G46260, THH1, AT1G64330, AT3G46070, AT3G13760, NOL, AT1G29020, AT1G23460, TOP1BETA, AT1G19410, HDG7, AT1G58245, AT3G20490, MAP1D, AT1G09400, CAT9, AT1G68680, AT2G05060, AT1G72960, AT3G26540,
UNE5, CKX3, GLIP2, AT4G24430, UGT74D1, EMB1793, AT2G10260, CYP76C6, AT4G31320, AT5G03930, AT5G25280, AT2G04440, MAP65-8, AT3G60050, SPL4, HT1, AT5G37140, AT2G15640, AT3G05327, AT1G29100, GSTU16, AT1G11684, AT5G28931, AT5G54540, AT5G26320,
TRFL3, AT5G42053, AT2G25169, LRE, AT5G55450, BNS, AT5G38240, LBD25, AT3G13898, AT4G13160, AT5G54420, AT5G03668, IQD7, MTM1, AT2G32550, LBD13, AT5G35370, AT3G51710, AT4G18660, TAFII21, AT5G23405, GAUT15, AT1G24430, AT1G60750, Nek7,
CYP96A5, PAH2, NAC015, AT5G02170, AT3G06170, AT1G04340, AT4G07932, AT1G08790, AT5G14995, AT1G57565, AT1G80140, AT3G45330, AT5G31412, AT5G45280, AT2G34020, AT5G58005, AT1G63980, GUS2, AT3G52350, AT1G51900, AT1G05270, RPL15, SDP1-LIKE, WAK5, AT1G17910,
AT3G03230, AT1G10320, AT4G34170, ORP1A, OFP3, MKK8, AT4G34320, AT5G35640, SNC1, AT5G38490, AT3G13020, AT3G61198, AT3G18840, MYB113, AT5G63690, BLH11, CDI, AT5G53540, AT1G52220, SPP1, AT4G13100, AT5G32470, AT3G49640, AT5G55150, AT1G01730,
AT5G11820, PKS2, AT5G14495, AT3G13432, AT3G05130, UBQ9, AT4G15955, AT1G17500, AT4G00232, IRX1, AT3G46610, PCFS4, NAC073
